Parkinson 39 s disease pathway
Homo sapiens, Harmonizome dataset WikiPathways Pathways 2024

Link: https://www.wikipathways.org/pathways/WP2371.html
Set type: pathway
Association: protein-pathway associations from curated pathways
Measurement: association by literature curation

Genes (38):
APAF1, ATXN2, CASP2, CASP3, CASP6, CASP7, CASP9, CCNE1, CCNE2, CYCS, DDC, EPRS1, GPR37, HTRA2, LRRK2, MAPK11, MAPK12, MAPK13, MAPK14, PARK7, PINK1, PRKN, SEPTIN5, SLC6A3, SNCA,
SNCAIP, SYT11, TH, UBA1, UBA7, UBB, UBE2G1, UBE2G2, UBE2J1, UBE2J2, UBE2L3, UBE2L6, UCHL1
